Organism: Homo sapiens
Source: miEAA, NPInter precursor

microRNAs (1):
hsa-mir-6807

microRNA set: LL22NC03-N27C7.1
